ITPRIPL1
Homo sapiens, miEAA, NPInter mature

microRNAs (4):
hsa-miR-26a-2-3p hsa-miR-26b-3p hsa-miR-1297 hsa-miR-4465
